# Borderline ovarian tumour

Organism: Homo sapiens
Source: DisGeNET, all sources
Class: Neoplastic Process

Score below 0.1, mostly text-mined (54):
- TP53 (tumor protein p53)
- BRCA1 (BRCA1 DNA repair associated)
- MUC16 (mucin 16, cell surface associated)
- ERBB2 (erb-b2 receptor tyrosine kinase 2)
- BRCA2 (BRCA2 DNA repair associated)
- KRAS (KRas proto-oncogene, GTPase)
- AR (androgen receptor)
- BCL2 (BCL2 apoptosis regulator)
- BRAF (B-Raf proto-oncogene, serine/threonine kinase)
- CD44 (CD44 molecule (IN blood group))
- CDKN2A (cyclin dependent kinase inhibitor 2A)
- CEACAM5 (CEA cell adhesion molecule 5)
- CEACAM3 (CEA cell adhesion molecule 3)
- CEACAM7 (CEA cell adhesion molecule 7)
- CHI3L1 (chitinase 3 like 1)
- CLU (clusterin)
- CPE (carboxypeptidase E)
- CRP (C-reactive protein)
- DNMT1 (DNA methyltransferase 1)
- DSC3 (desmocollin 3)
- ERBB3 (erb-b2 receptor tyrosine kinase 3)
- ESR1 (estrogen receptor 1)
- FRA7G (fragile site, aphidicolin type, common, fra(7)(q31.2))
- HRAS (HRas proto-oncogene, GTPase)
- HTC2 (hypertrichosis 2 (generalized, congenital))
- IL17A (interleukin 17A)
- LHCGR (luteinizing hormone/choriogonadotropin receptor)
- MCM3 (minichromosome maintenance complex component 3)
- PCNA (proliferating cell nuclear antigen)
- PHB1 (prohibitin 1)
- PI3 (peptidase inhibitor 3)
- PIK3CA (phosphatidylinositol-4,5-bisphosphate 3-kinase catalytic subunit alpha)
- PIK3CB (phosphatidylinositol-4,5-bisphosphate 3-kinase catalytic subunit beta)
- PIK3CD (phosphatidylinositol-4,5-bisphosphate 3-kinase catalytic subunit delta)
- PIK3CG (phosphatidylinositol-4,5-bisphosphate 3-kinase catalytic subunit gamma)
- LGMN (legumain)
- PSG2 (pregnancy specific beta-1-glycoprotein 2)
- SPP1 (secreted phosphoprotein 1)
- SREBF1 (sterol regulatory element binding transcription factor 1)
- TIMP1 (TIMP metallopeptidase inhibitor 1)
- TP73 (tumor protein p73)
- ZNF143 (zinc finger protein 143)
- NCOA3 (nuclear receptor coactivator 3)
- BECN1 (beclin 1)
- MLLT11 (MLLT11 transcription factor 7 cofactor)
- KDM2A (lysine demethylase 2A)
- ZNF281 (zinc finger protein 281)
- IL22 (interleukin 22)
- IMP3 (IMP U3 small nucleolar ribonucleoprotein 3)
- IL21 (interleukin 21)
- RMI1 (RecQ mediated genome instability 1)
- ARHGAP24 (Rho GTPase activating protein 24)
- AGR3 (anterior gradient 3, protein disulphide isomerase family member)
- H3P10 (H3 histone pseudogene 10)

UMLS: C0862506
